hsa-miR-3689a-5p
Homo sapiens, Harmonizome dataset TargetScan Predicted Conserved microRNA Targets

Link: http://www.targetscan.org/cgi-bin/targetscan/vert_70/targetscan.cgi?mirg=hsa-miR-3689a-5p
Set type: microRNA
Association: target gene-microRNA associations predicted using conserved miRNA seed sequences
Measurement: association by computational motif search

Genes (156):
NLGN4X NLGN4Y TMEFF2 TWF1 ITM2B TMBIM1 PRPF40A B3GALNT2 ACSL6 POLK PALS2 DIP2A SKAP2 CILK1 SLC6A8 OSBPL6 HOXB9 PITX2 TET3 MICU1 KCNIP4 TRPS1 ZCCHC8 ANXA7 SAP30L
MIMS1 RPS6KA3 ERC1 CYB5B RBFOX1 CREB5 ARNT SLC24A2 GRIA1 SALL1 SLITRK3 TSHZ2 SMARCE1 GALNT7 VSTM2A FZD2 UBE2H OPCML GFPT1 IREB2 IRF2BP2 MIER1 CUX1 DBN1 DIDO1
PTCH1 IER5L PCDH10 PPFIA1 MED13 MPRIP NLGN1 TIMP3 FNDC3A PMP2 TNRC6B NSFL1C APBB1 GPATCH8 PRTG ESYT2 CALD1 B3GNT9 NSD2 TCF3 SSBP2 PPP1CB KCNE3 SDHC WLS
APBA2 FZD1 NR3C1 SOX7 CYP26B1 DCDC1 SGTB AFF4 PDCD6IP FOXP2 CNBP TRIP11 UNC13C SYT1 TP53INP1 MYCBP NOTCH2 CCDC88A HNRNPU SATB1 ABI3BP KBTBD8 TBC1D8B CDH2 KCNJ3
GLUD1 RSU1 LMO4 ADGRL4 ZC3H14 AP3D1 RBPMS SMAD2 PDS5A TXLNG FGF14 GPRIN3 SLC30A7 APCDD1L IFT70A PPM1K GPBP1L1 CENPP SYT4 LRP6 SATB2 NOL4L DIP2C ITSN1 YAF2
DICER1 TMEM260 ZFHX4 CCSER1 PHF21B MAML3 POLR2F EIF2S1 LSM14A ITCH SAMTOR EBF1 PDE4D EXOC5 SHANK2 HYCC2 FOXK2 SPRED1 PHC3 PTGR3 GABRB3 SLC38A1 CBX5 SYNCRIP CNOT6L
SNX1 APBB2 RPS6KA6 RUNX1T1 THRB ATF7
